Gene set: GOCC_ENDOLYSOSOME
Species: Mus musculus
Database: MSigDB 2026.2.Mm, GO cellular component
Description: endolysosome
Exact source: GO:0036019

Members (19):
Abcb6, Atg16l1, Clec16a, Mpeg1, Prkcd, Psap, Rap2a, Rasef, Rnf167, Rufy3, Rufy4, Slc15a4, Slc48a1, Smpd1, Sting1, Tasl, Tlr9, Tpcn1, Tpcn2
